Organism: Homo sapiens
Source: Harmonizome dataset Pathway Commons Protein-Protein Interactions
Set type: interacting protein
Association: protein-protein associations from low-throughput or high-throughput protein-protein interaction data
Measurement: association by data aggregation

Genes (1):
- UBC (ubiquitin C)

Gene list: ATP8B3
ATPase, aminophospholipid transporter, class I, type 8B, member 3. The protein encoded by this gene belongs to the family of P-type cation transport ATPases, and to the subfamily of aminophospholipid-transporting ATPases. The aminophospholipid translocases transport phosphatidylserine and phosphatidylethanolamine from one side of a bilayer to the other. This gene encodes member 3 of phospholipid-transporting ATPase 8B; other members of this protein family are located on chromosomes 1, 15 and 18. Alternatively spliced transcript variants encoding different isoforms have been found for this gene. [provided by RefSeq, Apr 2012] (NCBI Entrez Gene Database, 148229)
Link: http://www.ncbi.nlm.nih.gov/gene/148229
